# Aphthous Stomatitis

Organism: Homo sapiens
Source: DisGeNET, all sources
Class: Disease or Syndrome

Score below 0.1, mostly text-mined (15):
IL1B IL6 HLA-B IL4 IL4R IL18 INSRR MEFV MPO SLC6A4 TNF CARD8 IL23A NLRP12 SF3B2

UMLS: C0038363
